# GLEMBATUMUMAB VEDOTIN

Organism: Homo sapiens
Source: Harmonizome dataset DGIdb Drug Targets 2026
Set type: drug
Association: protein-drug associations by data aggregation and curation
Measurement: association by data aggregation

Genes (16):
GPNMB, TUBA1C, TUBB2B, TUBA3E, TUBA3C, TUBB4A, TUBA4A, TUBB3, TUBB6, TUBB8, TUBA1B, TUBB4B, TUBA1A, TUBB2A, TUBB1, TUBB

Link: https://dgidb.org/results?searchType=drug&searchTerms=GLEMBATUMUMAB VEDOTIN
